# DACH1

Organism: Homo sapiens
Source: Harmonizome dataset Pathway Commons Protein-Protein Interactions
Set type: interacting protein
Association: protein-protein associations from low-throughput or high-throughput protein-protein interaction data
Measurement: association by data aggregation

dachshund family transcription factor 1. This gene encodes a chromatin-associated protein that associates with other DNA-binding transcription factors to regulate gene expression and cell fate determination during development. The protein contains a Ski domain that is highly conserved from Drosophila to human. Expression of this gene is lost in some forms of metastatic cancer, and is correlated with poor prognosis. Multiple transcript variants encoding different isoforms have been found for this gene. [provided by RefSeq, Sep 2009] (NCBI Entrez Gene Database, 1602)

Genes (15):
CREB1, CREBBP, EYA1, EYA3, HDAC1, HDAC3, JUN, NAGK, NCOR1, SIN3A, SIX1, SMAD3, SMAD4, UBC, UBE2I

Link: http://www.ncbi.nlm.nih.gov/gene/1602
